Regulator (lncRNA or gene): CERS6-AS1 (CERS6 antisense RNA 1)
Species: Homo sapiens
Database: LncTarD

Positively regulated targets (4):
- BAP1 (BRCA1 associated deubiquitinase 1): Breast cancer, ceRNA(miR-125a-5p), cell proliferation(+);apoptosis process(-); PMID 32808708
- CERS6 (ceramide synthase 6): Breast cancer, interact with protein, cancer progression(+); PMID 31701672
- FGFR1 (fibroblast growth factor receptor 1): Pancreatic ductal adenocarcinoma, ceRNA(miR-15a-5p), cell proliferation(+);cell invasion(+);cell migration(+);apoptosis process(-); PMID 33581689
- HMGA1 (high mobility group AT-hook 1): Pancreatic cancer, ceRNA(miR-15a-5p), cell proliferation(+);cell migration(+); PMID 33939677
